Gene list: AXONAL GROWTH CONE
Species: Homo sapiens
Database: Enrichr library COMPARTMENTS Curated 2025
Set type: proteins located in a subcellular compartment
Resource: https://compartments.jensenlab.org/Search

Genes (18):
- TAOK2 (TAO kinase 2)
- KIF21A (kinesin family member 21A)
- MYO9A (myosin IXA)
- HSP90AA1 (heat shock protein 90 alpha family class A member 1)
- OLFM1 (olfactomedin 1)
- HSP90AB1 (heat shock protein 90 alpha family class B member 1)
- NRXN1 (neurexin 1)
- FLRT3 (fibronectin leucine rich transmembrane protein 3)
- NEO1 (neogenin 1)
- FKBP4 (FKBP prolyl isomerase 4)
- CLASP2 (cytoplasmic linker associated protein 2)
- DCC (DCC netrin 1 receptor)
- COBL (cordon-bleu WH2 repeat protein)
- GPM6A (glycoprotein M6A)
- KIF5C (kinesin family member 5C)
- L1CAM (L1 cell adhesion molecule)
- SHTN1 (shootin 1)
- RTN4R (reticulon 4 receptor)
